# dIDP

Organism: Homo sapiens
Source: Harmonizome dataset HMDB Metabolites of Enzymes
Set type: metabolite
Association: protein-metabolite associations by manual literature curation
Measurement: association by literature curation

Genes (7):
NME4, NME1, NME3, NME2, NME7, NME6, NME5

Link: http://www.hmdb.ca/metabolites/HMDB03536
